Gene list: plastid envelope
Species: Homo sapiens
Database: Harmonizome dataset COMPARTMENTS Text-mining Protein Localization Evidence Scores
Description: The double lipid bilayer enclosing a plastid and separating its contents from the rest of the cytoplasm; includes the intermembrane space. (Gene Ontology, GO_0009526)
Set type: cellular component
Association: protein-cellular component associations from automated text-mining of biomedical literature
Measurement: association by text-mining

Genes (127):
- DECR1 (2,4-dienoyl-CoA reductase 1)
- POGK (pogo transposable element derived with KRAB domain)
- SAMM50 (SAMM50 sorting and assembly machinery component)
- MGAM (maltase-glucoamylase)
- FBP1 (fructose-bisphosphatase 1)
- TIMM22 (translocase of inner mitochondrial membrane 22)
- DNAH8 (dynein axonemal heavy chain 8)
- PPOX (protoporphyrinogen oxidase)
- PTX4 (pentraxin 4)
- HSPA4 (heat shock protein family A (Hsp70) member 4)
- SLC25A1 (solute carrier family 25 member 1)
- CCR10 (C-C motif chemokine receptor 10)
- GZMK (granzyme K)
- CTPS1 (CTP synthase 1)
- GGPS1 (geranylgeranyl diphosphate synthase 1)
- SLC35B2 (solute carrier family 35 member B2)
- SLC25A28 (solute carrier family 25 member 28)
- IMPACT (impact RWD domain protein)
- STK16 (serine/threonine kinase 16)
- TXN (thioredoxin)
- YME1L1 (YME1 like 1 ATPase)
- EFS (embryonal Fyn-associated substrate)
- MDH2 (malate dehydrogenase 2)
- MDH1 (malate dehydrogenase 1)
- ABHD14A (abhydrolase domain containing 14A)
- CYP26A1 (cytochrome P450 family 26 subfamily A member 1)
- DHFR (dihydrofolate reductase)
- KLHL27 (kelch like family member 27)
- LRRC25 (leucine rich repeat containing 25)
- KCNB1 (potassium voltage-gated channel subfamily B member 1)
- HSP90AA1 (heat shock protein 90 alpha family class A member 1)
- UGP2 (UDP-glucose pyrophosphorylase 2)
- FH (fumarate hydratase)
- SLC30A2 (solute carrier family 30 member 2)
- MPG (N-methylpurine DNA glycosylase)
- HSPB8 (heat shock protein family B (small) member 8)
- DGKQ (diacylglycerol kinase theta)
- GOT1L1 (glutamic-oxaloacetic transaminase 1 like 1)
- TXNDC9 (thioredoxin domain containing 9)
- AP1AR (adaptor related protein complex 1 associated regulatory protein)
- PPBPP1 (pro-platelet basic protein pseudogene 1)
- FDXR (ferredoxin reductase)
- HK1 (hexokinase 1)
- NFU1 (NFU1 iron-sulfur cluster scaffold)
- NOC2L (NOC2 like nucleolar associated transcriptional repressor)
- SAMHD1 (SAM and HD domain containing deoxynucleoside triphosphate triphosphohydrolase 1)
- LPO (lactoperoxidase)
- DFFA (DNA fragmentation factor subunit alpha)
- EXTL3 (exostosin like glycosyltransferase 3)
- NDUFAB1 (NADH:ubiquinone oxidoreductase subunit AB1)
- PYGB (glycogen phosphorylase B)
- PYGL (glycogen phosphorylase L)
- PYGM (glycogen phosphorylase, muscle associated)
- TSPO (translocator protein)
- GLUL (glutamate-ammonia ligase)
- NDST1 (N-deacetylase and N-sulfotransferase 1)
- CENPV (centromere protein V)
- RHBDL1 (rhomboid like 1)
- EGLN2 (egl-9 family hypoxia inducible factor 2)
- HSPD1 (heat shock protein family D (Hsp60) member 1)
- PCK1 (phosphoenolpyruvate carboxykinase 1)
- PCK2 (phosphoenolpyruvate carboxykinase 2, mitochondrial)
- PAF1 (PAF1 component of Paf1/RNA polymerase II complex)
- ARL2 (ARF like GTPase 2)
- DGKA (diacylglycerol kinase alpha)
- PLA2G1B (phospholipase A2 group IB)
- ZNF346 (zinc finger protein 346)
- SLC25A17 (solute carrier family 25 member 17)
- LDHAL6B (lactate dehydrogenase A like 6B)
- SLC26A2 (solute carrier family 26 member 2)
- AASDHPPT (aminoadipate-semialdehyde dehydrogenase-phosphopantetheinyl transferase)
- RNASEH2A (ribonuclease H2 subunit A)
- TPI1 (triosephosphate isomerase 1)
- ABCA1 (ATP binding cassette subfamily A member 1)
- LATS1 (large tumor suppressor kinase 1)
- CAND2 (cullin associated and neddylation dissociated 2 (putative))
- ENO3 (enolase 3)
- TIMM17A (translocase of inner mitochondrial membrane 17A)
- GAPDH (glyceraldehyde-3-phosphate dehydrogenase)
- PDP1 (pyruvate dehydrogenase phosphatase catalytic subunit 1)
- SNRNP40 (small nuclear ribonucleoprotein U5 subunit 40)
- CPN1 (carboxypeptidase N subunit 1)
- DHRS2 (dehydrogenase/reductase 2)
- PRDX5 (peroxiredoxin 5)
- ALDOC (aldolase, fructose-bisphosphate C)
- GET3 (guided entry of tail-anchored proteins factor 3, ATPase)
- CLPS (colipase)
- SFTPA1 (surfactant protein A1)
- HIP1 (huntingtin interacting protein 1)
- ALDOB (aldolase, fructose-bisphosphate B)
- EN1 (engrailed homeobox 1)
- RICTOR (RPTOR independent companion of MTOR complex 2)
- ALB (albumin)
- A4GALT (alpha 1,4-galactosyltransferase (P1PK blood group))
- GPANK1 (G-patch domain and ankyrin repeats 1)
- MIXL1 (Mix paired-like homeobox)
- SRRM2 (serine/arginine repetitive matrix 2)
- CHRM2 (cholinergic receptor muscarinic 2)
- ABO (ABO, alpha 1-3-N-acetylgalactosaminyltransferase and alpha 1-3-galactosyltransferase)
- DGAT1 (diacylglycerol O-acyltransferase 1)
- ALDOA (aldolase, fructose-bisphosphate A)
- LDHAL6A (lactate dehydrogenase A like 6A)
- TOB1 (transducer of ERBB2, 1)
- NMT1 (N-myristoyltransferase 1)
- ME1 (malic enzyme 1)
- CD2 (CD2 molecule)
- TNNT2 (troponin T2, cardiac type)
- LDHC (lactate dehydrogenase C)
- SHMT2 (serine hydroxymethyltransferase 2)
- HMBS (hydroxymethylbilane synthase)
- TNFRSF14 (TNF receptor superfamily member 14)
- HAO1 (hydroxyacid oxidase 1)
- ATP5PO (ATP synthase peripheral stalk subunit OSCP)
- CRYZ (crystallin zeta)
- GPI (glucose-6-phosphate isomerase)
- GSR (glutathione-disulfide reductase)
- HAO2 (hydroxyacid oxidase 2)
- CA8 (carbonic anhydrase 8 (inactive))
- PTGDR (prostaglandin D2 receptor)
- NIN (ninein)
- PNLIP (pancreatic lipase)
- GZMM (granzyme M)
- CHCHD4 (coiled-coil-helix-coiled-coil-helix domain containing 4)
- CA7 (carbonic anhydrase 7)
- CRYGD (crystallin gamma D)
- RIPK4 (receptor interacting serine/threonine kinase 4)
- MPIG6B (megakaryocyte and platelet inhibitory receptor G6b)
